Gene set: ADP-D-ribose modification-dependent protein binding
Species: Homo sapiens
Database: Harmonizome dataset GO Molecular Function Annotations 2025
Link: http://amigo.geneontology.org/amigo/term/GO:0160002
Set type: molecular function
Association: gene-molecular function associations from curated gene annotations
Measurement: association by literature curation

Genes (7):
- APLF (aprataxin and PNKP like factor)
- PARP2 (poly(ADP-ribose) polymerase 2)
- CHD1L (chromodomain helicase DNA binding protein 1 like)
- MACROH2A1 (macroH2A.1 histone)
- HTATSF1 (HIV-1 Tat specific factor 1)
- CGAS (cyclic GMP-AMP synthase)
- XRCC1 (X-ray repair cross complementing 1)
